Compound: PHENFORMIN
Species: Homo sapiens
Database: DSigDB
Evidence: text mining of abstracts

Genes named with it (6):
- APRT (adenine phosphoribosyltransferase): PMID 24431434, 21986525, 24748590, 20444419, 23292513, 24961373
- ATIC (5-aminoimidazole-4-carboxamide ribonucleotide formyltransferase/IMP cyclohydrolase): PMID 21918180, 23612073, 19896469, 23716168, 20334581, 24498249
- ATP8A2 (ATPase phospholipid transporting 8A2): PMID 19896469, 24465604, 20444419, 24961373, 20519126
- AURKB (aurora kinase B): PMID 23716168, 25024815, 20664053, 22588166, 24295069, 24295069
- INS (insulin): PMID 20938634, 24114491, 22511782, 23292513, 24708213
- DHFR (dihydrofolate reductase): PMID 23612073, 23352126, 23548904, 22361631, 24702155, 20444419
